Gene list: cellular protein metabolic process (GO:0044267)
Species: Caenorhabditis elegans
Database: WormEnrichr library Coexpression Predicted GO Biological Process 2018
Set type: genes predicted for the term from their co-expression with genes already linked to it

Genes (200):
abce-1 abcf-3 acl-11 aos-1 app-1 arx-4 asb-1 atad-3 B0024.11 bckd-1B C11D2.4 C11D2.7 C17G10.1 C43E11.9 cblc-1 cct-4 ciao-1 coa-6 copd-1 coq-2 coq-5 coq-8 cox-15 cps-6 cra-1
cri-3 cyc-2.1 cyn-3 daf-31 daf-41 dars-1 ddl-3 dhhc-3 dhhc-6 dhod-1 dis-3 dkc-1 dnj-21 dpm-1 dro-1 drr-2 ech-5 eelo-2 eif-2beta eif-3.F eif-3.K erfa-1 erfa-3 erl-1 exos-3
exos-4.2 F09E5.3 F10B5.2 F25B4.7 F30F8.9 F45G2.9 F46B6.6 F52C12.2 F52C6.3 fars-1 fars-3 fce-1 fdps-1 fecl-1 fitm-2 fkb-6 gars-1 gldi-1 gmps-1 him-3 hmgr-1 iars-1 iars-2 idi-1 ife-1
ife-3 K02F3.12 K05C4.5 K10C3.5 K12H4.3 kars-1 let-754 lpd-8 mals-1 manf-1 mars-1 mcat-1 metl-1 mlst-8 mppb-1 mrpl-10 mrpl-11 mrpl-13 mrpl-16 mrpl-23 mrpl-24 mrpl-39 mrpl-41 mrpl-47 mrpl-51
mrpl-58 mrps-11 mrps-12 mrps-15 mrps-17 mrps-18B mrps-2 mrps-21 mrps-24 mrps-9 mtrf-1L mtss-1 mut-14 mut-7 nars-1 natb-1 ndab-1 ndus-8 nduv-2 nmrk-1 nol-16 npl-4.2 nra-2 nsun-1 nsun-5
nubp-1 nud-1 nuo-4 ocrl-1 odr-8 pars-1 pas-1 pas-2 pas-4 pas-5 pas-7 pbs-3 pbs-4 phb-1 phb-2 prde-1 prmt-5 psme-3 puf-12 R74.7 rpc-25 rpl-10L rpl-11.1 rpl-13A rpl-14
rpl-15 rpl-17 rpl-22 rpl-26 rpl-35 rpl-6 rpl-7 rplp-0 rplp-1 rpn-5 rpn-8 rps-10 rps-14 rps-15 rps-16 rps-19 rps-23 rps-3 rps-7 rps-8 rps-9 rrp-1 sars-2 sart-3 sec-10
sod-2 sqv-4 sucl-2 T09F3.2 T22D1.3 tars-1 timm-17B.1 timm-23 tin-10 tin-13 tin-44 tmem-208 tomm-40 tufm-2 ubh-4 ubq-2 vars-1 vps-26 xpa-1 Y116A8C.30 Y39B6A.34 Y45F10D.7 Y53C12B.1 Y53G8AR.8 ZK1127.5
